Organism: Rattus norvegicus
Source: Gene Ontology annotations
Aspect: biological process
Evidence codes: IEA electronic annotation; ISO sequence orthology

Genes annotated directly (5):
- Sfpq (splicing factor proline and glutamine rich): involved in, ISO
- Park7 (Parkinsonism associated deglycase): acts upstream of or within, ISO
- Vnn1 (vanin 1): involved in, IEA; ISO
- Sod1 (superoxide dismutase 1): involved in, IEA; ISO
- Nox1 (NADPH oxidase 1): acts upstream of or within, ISO

Further genes annotated to more specific terms (5):
- Fbxw7 (F-box and WD repeat domain containing 7)
- Mcl1 (MCL1 apoptosis regulator, BCL2 family member)
- Mmp2 (matrix metallopeptidase 2)
- Ralbp1 (ralA binding protein 1)
- Adcy10 (adenylate cyclase 10)

GO term: positive regulation of oxidative stress-induced intrinsic apoptotic signaling pathway
Any process that activates or increases the frequency, rate or extent of an oxidative stress-induced intrinsic apoptotic signaling pathway.
Identifier: GO:1902177
Synonyms: positive regulation of intrinsic apoptotic signaling pathway in response to oxidative stress; up regulation of intrinsic apoptotic signaling pathway in response to oxidative stress; up-regulation of intrinsic apoptotic signaling pathway in response to oxidative stress; upregulation of intrinsic apoptotic signaling pathway in response to oxidative stress
Parent terms: is a regulation of oxidative stress-induced intrinsic apoptotic signaling pathway; is a positive regulation of intrinsic apoptotic signaling pathway
Regulates: positively regulates intrinsic apoptotic signaling pathway in response to oxidative stress
Child terms with annotated genes: positive regulation of oxidative stress-induced neuron intrinsic apoptotic signaling pathway (5)
